Organism: Xenopus tropicalis
Source: Gene Ontology annotations
Aspect: molecular function
Evidence codes: IBA biological aspect of ancestor; IEA electronic annotation

Genes annotated directly (1):
- glce (glucuronic acid epimerase): enables, IEA; IBA

GO term: heparosan-N-sulfate-glucuronate 5-epimerase activity
Catalysis of the reaction: (heparosan-N-sulfate)(n) = (heparan-N-sulfate)(n). Converts D-glucosyluronate residues to L-iduronate residues.
Identifier: GO:0047464
Synonyms: heparosan-N-sulphate-glucuronate 5-epimerase activity
Parent terms: is a racemase and epimerase activity, acting on carbohydrates and derivatives
